Organism: Mus musculus
Source: miEAA, GO Annotations indirect mature

microRNAs (40):
mmu-miR-511-3p mmu-miR-201-5p mmu-miR-223-3p mmu-miR-339-5p mmu-miR-1199-5p mmu-miR-665-3p mmu-miR-297b-5p mmu-miR-466e-5p mmu-miR-297c-5p mmu-miR-3091-5p mmu-miR-876-5p mmu-miR-129-5p mmu-miR-709 mmu-miR-3082-5p mmu-miR-1195 mmu-miR-377-3p mmu-miR-298-5p mmu-miR-675-3p mmu-miR-10a-5p mmu-miR-466p-5p mmu-miR-466a-5p mmu-miR-139-5p mmu-miR-466l-5p mmu-miR-3064-5p mmu-miR-466k
mmu-miR-3085-3p mmu-miR-342-3p mmu-miR-706 mmu-miR-466i-5p mmu-miR-1187 mmu-miR-29a-3p mmu-miR-363-5p mmu-miR-124-3p mmu-miR-3089-5p mmu-miR-1198-5p mmu-miR-10b-5p mmu-miR-759 mmu-miR-466d-5p mmu-miR-338-3p mmu-miR-297a-5p

microRNA set: intestinal absorption (GO:0050892)
